GOBP_NEGATIVE_REGULATION_OF_CELLULAR_RESPONSE_TO_VASCULAR_ENDOTHELIAL_GROWTH_FACTOR_STIMULUS
Mus musculus, MSigDB 2026.2.Mm, GO biological process

negative regulation of cellular response to vascular endothelial growth factor stimulus

Exact source: GO:1902548

Members (15):
Adamts12, Adgra2, Angpt1, Atp2b4, Cadm4, Dab2ip, Dcn, Emilin1, Hrg, Il12a, Il12b, Nr2f2, Pik3cb, Sema6a, Spry2
